# anagen

Organism: Homo sapiens
Source: Harmonizome dataset GeneRIF Biological Term Annotations
Set type: biological term
Association: gene-biological term associations from literature-supported statements describing functions of genes
Measurement: association by literature curation

The growth phase of the hair cycle. Lasts, for example, about 3 to 6 years for human scalp hair. (Gene Ontology, GO_0042640)

Genes (11):
PRL, VCAN, BMAL1, CCND1, PER1, F2R, LRP2, CTNNB1, TTR, HRAS, SHOC2
